# glucan 1,4-alpha-maltotriohydrolase activity

Organism: Saccharomyces cerevisiae S288C
Source: Gene Ontology annotations
Aspect: molecular function
Evidence codes: IDA direct assay

Catalysis of the hydrolysis of (1->4)-alpha-D-glucosidic linkages in amylaceous polysaccharides, to remove successive maltotriose residues from the non-reducing chain ends.

Genes annotated directly (2):
- MAL12 (alpha-glucosidase MAL12): enables, IDA PMID:20471265
- MAL32 (alpha-glucosidase MAL32): enables, IDA PMID:20471265

Identifier: GO:0033934
Parent terms: is a hydrolase activity, hydrolyzing O-glycosyl compounds
